microRNA set: UFSP2
Species: Homo sapiens
Database: miEAA, miRTarBase mature

microRNAs (4):
hsa-miR-1287-5p hsa-miR-16-5p hsa-miR-26b-5p hsa-miR-92a-3p
